GO0016055 wnt receptor signaling pathway
Homo sapiens, miEAA, miRWalk GO mature

microRNAs (149):
- hsa-let-7a-5p
- hsa-let-7b-5p
- hsa-let-7c-5p
- hsa-let-7d-5p
- hsa-let-7e
- hsa-let-7e-5p
- hsa-miR-1-3p
- hsa-miR-100-5p
- hsa-miR-101-3p
- hsa-miR-103a-3p
- hsa-miR-106a-5p
- hsa-miR-107
- hsa-miR-10a-5p
- hsa-miR-10b-5p
- hsa-miR-122-5p
- hsa-miR-1226-3p
- hsa-miR-1229-3p
- hsa-miR-124-3p
- hsa-miR-125a-5p
- hsa-miR-125b-5p
- hsa-miR-1260b
- hsa-miR-128-3p
- hsa-miR-1296-5p
- hsa-miR-1301-3p
- hsa-miR-130b-3p
- hsa-miR-141-3p
- hsa-miR-145-5p
- hsa-miR-148b-3p
- hsa-miR-149-5p
- hsa-miR-151a-3p
- hsa-miR-155-5p
- hsa-miR-15a-3p
- hsa-miR-15a-5p
- hsa-miR-15b-5p
- hsa-miR-16-5p
- hsa-miR-17-3p
- hsa-miR-17-5p
- hsa-miR-181a-5p
- hsa-miR-181b-5p
- hsa-miR-181c-5p
- hsa-miR-181d-5p
- hsa-miR-182-5p
- hsa-miR-183-5p
- hsa-miR-185-5p
- hsa-miR-186-5p
- hsa-miR-18a-5p
- hsa-miR-1909-5p
- hsa-miR-191-5p
- hsa-miR-192-5p
- hsa-miR-193b-3p
- hsa-miR-195-5p
- hsa-miR-196b-5p
- hsa-miR-197-3p
- hsa-miR-199a-3p
- hsa-miR-19a-3p
- hsa-miR-19b-3p
- hsa-miR-200a-3p
- hsa-miR-200b-3p
- hsa-miR-200c-3p
- hsa-miR-204-5p
- hsa-miR-20a-5p
- hsa-miR-21-5p
- hsa-miR-214-3p
- hsa-miR-215-5p
- hsa-miR-216a-5p
- hsa-miR-216b-5p
- hsa-miR-218-5p
- hsa-miR-22-3p
- hsa-miR-221-3p
- hsa-miR-222-3p
- hsa-miR-23a-3p
- hsa-miR-23b-3p
- hsa-miR-24-3p
- hsa-miR-25-3p
- hsa-miR-26a-5p
- hsa-miR-26b-5p
- hsa-miR-27a-3p
- hsa-miR-28-5p
- hsa-miR-296-3p
- hsa-miR-29a-3p
- hsa-miR-29b-3p
- hsa-miR-29c-3p
- hsa-miR-30a-5p
- hsa-miR-30b-3p
- hsa-miR-30b-5p
- hsa-miR-30c-5p
- hsa-miR-30d-5p
- hsa-miR-30e-5p
- hsa-miR-31-3p
- hsa-miR-31-5p
- hsa-miR-3200-3p
- hsa-miR-320a-3p
- hsa-miR-324-3p
- hsa-miR-324-5p
- hsa-miR-326
- hsa-mir-328
- hsa-miR-328-3p
- hsa-miR-330-3p
- hsa-miR-331-3p
- hsa-miR-335-5p
- hsa-miR-337-3p
- hsa-miR-339-5p
- hsa-miR-33a-5p
- hsa-miR-342-3p
- hsa-miR-342-5p
- hsa-miR-34a-3p
- hsa-miR-34a-5p
- hsa-miR-361-5p
- hsa-miR-365a-3p
- hsa-miR-373-3p
- hsa-miR-375-3p
- hsa-miR-377-3p
- hsa-miR-378a-3p
- hsa-miR-421
- hsa-miR-423-3p
- hsa-miR-423-5p
- hsa-miR-424-5p
- hsa-miR-429
- hsa-miR-450a-5p
- hsa-miR-454-5p
- hsa-miR-484
- hsa-miR-503-5p
- hsa-miR-505-3p
- hsa-mir-520c
- hsa-miR-520c-3p
- hsa-miR-532-3p
- hsa-miR-548b-3p
- hsa-miR-590-3p
- hsa-miR-608
- hsa-miR-615-3p
- hsa-miR-628-3p
- hsa-miR-652-3p
- hsa-miR-657
- hsa-miR-7-5p
- hsa-miR-708-5p
- hsa-miR-744-3p
- hsa-miR-744-5p
- hsa-miR-760
- hsa-miR-877-3p
- hsa-miR-9-5p
- hsa-miR-92a-3p
- hsa-miR-92b-3p
- hsa-miR-93-3p
- hsa-miR-93-5p
- hsa-miR-940
- hsa-miR-941
- hsa-miR-96-5p
- hsa-miR-98-5p
- hsa-miR-99a-5p
